Organism: Homo sapiens
Source: ChEA3 tissue library, circulatory
Content: genes co-expressed with the factor in samples of this tissue

Co-expressed genes (300):
FOXB2, KRT18P62, CIAO2AP1, POU3F3, RP11-115P21.1, SSXP10, MEMO1P4, TSEN15P2, GMCL1P2, SFR1P2, OR10J4, DBX1, RP11-316K19.3, CTD-2542C24.3, AC231657.1, TEX101, RP1-102G20.4, AP000949.1, ENSAP2, RP11-345I18.4, RP11-632K21.7, XXBAC-B33L19.15, AC009274.6, RP11-193I22.2, RP11-27M5.1,
CTD-2015B23.2, MTATP6P19, AC019070.1, FDPSP4, CTD-3018O17.6, DCAF4L2, PRAMENP, MTCO1P42, RP11-479F13.1, RP11-767L7.1, SIAE, RP11-116K4.1, EEF1E1-BLOC1S5, HOXC12, RP11-15J10.9, RP11-177N22.2, UBE2D3P2, HS3ST4, ENPP7P6, PTGER4P3, KCNIP1, BNIP3P42, HINT3, HSPE1P27, GCNT1P3,
OGFOD1P1, EIF4A1P8, GHRL, RP11-211A18.2, RP11-328C8.2, RP11-497H16.8, RP11-472I20.6, AC104651.3, AP004289.2, OR1F2P, REC114, KRT17P8, ZFHX3, CTC-398G3.6, RP11-532F6.2, AGRP, SKOR2, LLPHP2, ONECUT2, CTD-2375G15.1, SDCBPP2, RP11-403P17.5, AC005154.8, ADCY8, USP17L7,
RP11-728K20.1, RP11-162A12.3, KNOP1P2, CRYBA1, COX7A2P1, RAD51AP1P1, RP11-548K23.11, TRPM5, RP11-792A8.3, H1-1, POU3F2, RP11-325E14.5, TAS2R3, AC069368.3, KLF7P1, KIF25, SRMP2, H3C12, TPMTP2, GAPDHP42, TPRKBP2, RP5-1041C10.3, ALG1L13P, RP11-100G15.12, CTD-2547E10.6,
BNIP3P25, ARGFX, C8orf74, RP11-411B10.4, BNIP3P40, RPL23AP64, H2AC8, RP11-1275J23.3, GPR21, RP11-723O4.6, H4C9, H1-3, ZBTB32, CHRNB2, GAPDHP55, ZIC5, DDX18P5, RP11-167N24.3, H4C6, RP11-2J18.1, SKP1P1, CTD-2301A4.3, C1GALT1P2, H1-4, H2BC7,
CPNE4, FEZF2, PNPLA5, H2AC15, RP11-311P8.2, DBF4P1, RPGRIP1, RP11-57B24.1, FRG2C, ARGFXP1, RPL7AP10, ALMS1P1, TPTE2P5, RP11-192M23.1, KDF1, H3C13, H1-5, TMEM82, RP11-667M19.9, RP1-169K13.3, IKBKGP1, H2AC21, RP11-552F3.12, PTCH2, KLK7,
H4C11, RP11-397P13.7, SPDYE18, AC104057.1, H2AC4, MTX1LP, H4C16, CTC-429P9.4, RP11-460G11.2, ABHD14A-ACY1, CYP4A22, RP11-561C5.4, HERC2P10, H2AC16, H2AC11, MKI67P1, H1-2, WFDC12, RP11-355O1.7, SMIM22, MFRP, H3C8, AC090505.5, AK3P3, RP11-506H20.2,
RP11-582E3.4, SOX1, RP11-472B18.1, FREM3, DLEC1P1, UQCRBP1, TSPAN7, LIG3, H4C5, ACP4, H2BC8, RP11-578O24.2, H2BC3, PNMA6B, TEX22, PHLPP1, NSFP1, RP11-697E2.6, GNL3L, RP11-618P17.4, CHCHD4P5, SERINC4, HOXC11, RP11-566K11.2, KB-1205A7.1,
PTPRN, RP11-152F13.13, NOVA2, PLA2G10, HOXA13, R3HDM2P1, RP4-814D15.1, SOD2P1, PMS2P9, ABCC6P1, MCTP1, H2BC17, AC027682.1, SPAG17, CATSPER3, AC004945.1, SNAI3, CLDN20, H2AC17, RP11-101E5.7, TENM4, H2AC12, RP11-49I11.3, RP11-93O17.2, H3C2,
RSU1P2, RP11-313P13.4, GABRQ, SNX25, ST6GALNAC5, GABRA5, TCF20, RP11-296O14.2, AF111168.1, HOXD13, RP11-82O19.2, H3C11, EFR3B, SMG1P2, STXBP5L, TRPS1, H2BC18, MRM1, H2AC7, H2AC6, MANBA, ITPRID1, AQP11, IFNE, RBSN,
H2BC15, ZNF805, ABC13-48559800H2.1, CRHR2, H3C6, H2AC18, AF224669.3, RP11-1J11.1, RP11-478L17.1, CTD-2192J16.24, RP11-1074O12.1, ACACA, PPEF2, PPP1R36, CSPG4, APELA, BLID, CTD-2278B20.1, H3C3, NLRP3P1, MTMR4, GSG1L, LAMC2, H2BC5, CCDC134,
SLC22A3, LDHAP2, C2CD4D, FSBP, COL11A1, SMIM5, ACTN3, RP11-454L9.2, TTLL13, H2BC9, RP11-613M10.8, GCN1, ABHD17AP1, DRC7, RP11-357J22.1, CAPN14, RP11-170N16.2, RPL7P52, RP11-299A16.1, TRHDE, OGDH, PTGES3P5, H4C4, CTB-52I2.4, CUL7

Transcription factor: SP8 (Sp8 transcription factor)
